Relations of Homo sapiens HNF1A-AS1 in curated interaction databases, through Pathway Commons

HNF1A-AS1 interacts with AGO2 (BioGRID) [PMID 30185552].